Organism: Caenorhabditis elegans
Source: Gene Ontology annotations
Aspect: molecular function
Evidence codes: IBA biological aspect of ancestor; IEA electronic annotation

Genes annotated directly (2):
- ech-4: enables, IBA; IEA
- B0272.4 (enoyl-CoA hydratase/isomerase family protein): enables, IBA

GO term: delta(3)-delta(2)-enoyl-CoA isomerase activity
Catalysis of the reactions: a (3Z)-enoyl-CoA = a 4-saturated (2E)-enoyl-CoA or a (3E)-enoyl-CoA = a 4-saturated (2E)-enoyl-CoA.
Identifier: GO:0004165
Synonyms: delta3-cis-delta2-trans-enoyl-CoA isomerase; delta3-delta2 enoyl-CoA isomerase activity
Parent terms: is a intramolecular oxidoreductase activity, transposing C=C bonds
